microRNA set: astrocyte projection (GO:0097449)
Species: Homo sapiens
Database: miEAA, GO Annotations indirect mature

microRNAs (92):
- hsa-miR-1273h-5p
- hsa-miR-129-5p
- hsa-miR-1324
- hsa-miR-149-3p
- hsa-miR-151a-3p
- hsa-miR-152-5p
- hsa-miR-15a-3p
- hsa-miR-182-3p
- hsa-miR-1908-5p
- hsa-miR-1910-5p
- hsa-miR-200c-3p
- hsa-miR-203a-5p
- hsa-miR-205-5p
- hsa-miR-2355-3p
- hsa-miR-24-3p
- hsa-miR-27a-3p
- hsa-miR-27b-3p
- hsa-miR-30a-3p
- hsa-miR-30b-3p
- hsa-miR-30c-1-3p
- hsa-miR-30c-2-3p
- hsa-miR-30d-3p
- hsa-miR-30e-3p
- hsa-miR-31-5p
- hsa-miR-3122
- hsa-miR-3162-3p
- hsa-miR-3176
- hsa-miR-3190-3p
- hsa-miR-3190-5p
- hsa-miR-335-5p
- hsa-miR-3655
- hsa-miR-3689a-3p
- hsa-miR-3689b-3p
- hsa-miR-3689c
- hsa-miR-383-3p
- hsa-miR-3909
- hsa-miR-3913-5p
- hsa-miR-3922-3p
- hsa-miR-411-5p
- hsa-miR-4284
- hsa-miR-4433b-5p
- hsa-miR-4463
- hsa-miR-4476
- hsa-miR-4499
- hsa-miR-450a-1-3p
- hsa-miR-4513
- hsa-miR-454-5p
- hsa-miR-455-3p
- hsa-miR-4633-5p
- hsa-miR-4646-3p
- hsa-miR-4728-5p
- hsa-miR-4743-5p
- hsa-miR-487b-3p
- hsa-miR-491-3p
- hsa-miR-497-3p
- hsa-miR-500a-5p
- hsa-miR-501-5p
- hsa-miR-5189-3p
- hsa-miR-548as-3p
- hsa-miR-564
- hsa-miR-5701
- hsa-miR-578
- hsa-miR-597-3p
- hsa-miR-6077
- hsa-miR-617
- hsa-miR-6513-5p
- hsa-miR-663a
- hsa-miR-676-3p
- hsa-miR-6776-3p
- hsa-miR-6779-5p
- hsa-miR-6780a-5p
- hsa-miR-6785-5p
- hsa-miR-6787-5p
- hsa-miR-6788-5p
- hsa-miR-6795-3p
- hsa-miR-6799-5p
- hsa-miR-6826-3p
- hsa-miR-6833-5p
- hsa-miR-6852-3p
- hsa-miR-6855-3p
- hsa-miR-6876-5p
- hsa-miR-6883-3p
- hsa-miR-6883-5p
- hsa-miR-6887-3p
- hsa-miR-7-5p
- hsa-miR-708-3p
- hsa-miR-7106-5p
- hsa-miR-7114-5p
- hsa-miR-7977
- hsa-miR-8087
- hsa-miR-8485
- hsa-miR-887-5p
